Relations of Homo sapiens GSR in curated interaction databases, through Pathway Commons

GSR interacts with AADAT (BioGRID) [PMID 31536960]; AAR2 (BioGRID) [PMID 28515276]; ACOX1 (BioGRID) [PMID 31536960]; ADSS2 (BioGRID) [PMID 22863883]; AGA (BioGRID) [PMID 31536960]; AHSA1 (BioGRID) [PMID 22863883]; AIFM1 (BioGRID) [PMID 26344197]; AIMP2 (BioGRID) [PMID 35546148]; ARL3 (BioGRID) [PMID 35831314]; ASS1 (BioGRID) [PMID 26344197]; ASXL1 (BioGRID) [PMID 36180891]; ASXL2 (BioGRID) [PMID 36180891]; ASXL3 (BioGRID) [PMID 36180891]; BAP1 (BioGRID) [PMID 35446349]; BIRC3 (BioGRID) [PMID 30948266]; CCNF (BioGRID) [PMID 36114006]; CDC42 (BioGRID) [PMID 31478661]; CFTR (IntAct) [PMID 36012204]; CHCHD4 (BioGRID) [PMID 31536960]; CNDP2 (BioGRID) [PMID 22863883]; CRABP2 (BioGRID) [PMID 35831314]; CS (BioGRID) [PMID 31536960]; CSTPP1 (IntAct/BioGRID) [PMID 21988832]; CUTA (BioGRID) [PMID 31536960]; DDX39A (BioGRID) [PMID 22863883].
GSR interacts with DDX39B (BioGRID) [PMID 22863883]; DLD (BioGRID) [PMID 31536960]; DNAJB11 (BioGRID) [PMID 33957083]; DNAJB9 (BioGRID) [PMID 33957083]; DNAJC3 (BioGRID) [PMID 33957083]; DUSP29 (BioGRID) [PMID 28675297]; ECHS1 (BioGRID) [PMID 31536960]; ECI1 (BioGRID) [PMID 31536960]; EEF2 (BioGRID) [PMID 22863883]; EFTUD2 (BioGRID) [PMID 28515276]; ELAVL1 (BioGRID) [PMID 19322201]; ENO2 (BioGRID) [PMID 31536960]; FDXR (BioGRID) [PMID 26344197]; FOLR1 (BioGRID) [PMID 22939629]; GAREM1 (IntAct) [PMID 31585087]; GBP2 (BioGRID) [PMID 22863883]; GINS2 (BioGRID) [PMID 22863883]; GOT1 (BioGRID) [PMID 31536960]; GRN (IntAct) [PMID 26370502]; HSPA5 (BioGRID) [PMID 33957083]; HSPD1 (BioGRID) [PMID 22863883]; IDH1 (BioGRID) [PMID 31536960]; ISG15 (BioGRID) [PMID 16009940]; JUN (IntAct) [PMID 25609649]; KAT6A (BioGRID) [PMID 36180891].
GSR interacts with KYNU (BioGRID) [PMID 22863883]; LAP3 (BioGRID) [PMID 31536960]; LDHA (BioGRID) [PMID 22863883]; LRRK2 (IntAct) [PMID 31046837]; LSM12 (BioGRID) [PMID 26344197]; MCFD2 (BioGRID) [PMID 31536960]; MCM2 (BioGRID) [PMID 25963833]; MDH1 (BioGRID) [PMID 31536960]; MVD (BioGRID) [PMID 22863883]; NAA40 (BioGRID) [PMID 33916271]; NAMPT (BioGRID) [PMID 22863883]; NDRG1 (BioGRID) [PMID 22863883]; NTRK1 (BioGRID) [PMID 25921289]; NUP35 (BioGRID) [PMID 32344865]; OAT (BioGRID) [PMID 31536960]; OBSL1 (BioGRID) [PMID 31343991]; OCM (HPRD) [PMID 2306116]; OCM2 (HPRD) [PMID 2306116]; OPTN (BioGRID) [PMID 33545068]; OXCT1 (BioGRID) [PMID 31536960]; PAGE4 (BioGRID) [PMID 32698014]; PEPD (BioGRID) [PMID 22863883]; PGD (BioGRID) [PMID 31536960]; PIH1D1 (BioGRID) [PMID 28515276]; PIR (BioGRID) [PMID 26344197].
GSR interacts with PJA1 (IntAct/BioGRID/HPRD) [PMID 16169070]; PLEKHA4 (BioGRID) [PMID 31091453]; PLPBP (BioGRID) [PMID 22863883]; PRKN (BioGRID) [PMID 35256949]; RB1 (IntAct) [PMID 20195357]; RPS6KA1 (BioGRID) [PMID 22863883]; SHF (IntAct) [PMID 31585087]; SMARCB1 (IntAct) [PMID 30108113]; TEX101 (IntAct/BioGRID) [PMID 30097533]; TF (BioGRID) [PMID 31536960]; TGOLN2 (BioGRID) [PMID 35696571]; TOMM40 (BioGRID) [PMID 26344197]; TRAP1 (BioGRID) [PMID 31536960]; TRIM14 (BioGRID) [PMID 29053956]; TRIM67 (BioGRID) [PMID 36215168]; TXNRD2 (BioGRID) [PMID 31536960]; TYK2 (BioGRID) [PMID 31536960]; UFL1 (BioGRID) [PMID 32807901]; VCP (BioGRID) [PMID 35562734].